Organism: Xenopus laevis
Source: Alliance of Genome Resources disease annotations
Evidence codes: IEA electronic annotation

Associated genes (7):
- abcd3.S (ATP binding cassette subfamily D member 3 S homeolog): implicated via orthology, IEA based on ABCD3 (Hsa)
- nr5a1.L (nuclear receptor subfamily 5 group A member 1 L homeolog): implicated via orthology, IEA based on NR5A1 (Hsa)
- nr5a1.S (nuclear receptor subfamily 5 group A member 1 S homeolog): implicated via orthology, IEA based on NR5A1 (Hsa)
- phyh.L (phytanoyl-CoA 2-hydroxylase L homeolog): implicated via orthology, IEA based on PHYH (Hsa)
- phyh.S (phytanoyl-CoA 2-hydroxylase S homeolog): implicated via orthology, IEA based on PHYH (Hsa)
- scp2.L (sterol carrier protein 2 L homeolog): marker via orthology, IEA based on SCP2 (Hsa)
- scp2.S (sterol carrier protein 2 S homeolog): marker via orthology, IEA based on SCP2 (Hsa)

Further genes annotated to more specific terms (17):
pex1.L pex1.S pex10.L pex10.S pex12.L pex12.S pex13.L pex14.L pex14.S pex16.S pex19.L pex19.S pex2.L pex26.L pex3.L pex5.S pex6.S

Disease: Zellweger syndrome
A peroxisomal biogenesis disorder that is characterized by severe neurologic dysfunction, craniofacial abnormalities, and liver dysfunction, and biochemically by the absence of peroxisome and that has material basis in autosomal recessive inheritance of a mutation in the peroxisome biogenesis factor (PEX) genes.
Identifier: DOID:905
Synonyms: cerebro hepato renal syndrome; cerebrohepatorenal syndrome; congenital iron overload; PBD, ZSS; peroxisome biogenesis disorders, Zellweger syndrome spectrum; Zellweger's syndrome
Parent terms: is a autosomal recessive disease; is a peroxisomal biogenesis disorder; is a syndrome; is a liver disease; is a kidney disease; is a Metabolic Brain Diseases, Inborn; is a Multiple Abnormalities
Child terms with annotated genes: peroxisome biogenesis disorder 1A (2); peroxisome biogenesis disorder 2A (1); peroxisome biogenesis disorder 3A (2); peroxisome biogenesis disorder 4A (1); peroxisome biogenesis disorder 5A (1); peroxisome biogenesis disorder 6A (2); peroxisome biogenesis disorder 7A (1); peroxisome biogenesis disorder 8A (1); peroxisome biogenesis disorder 10A (1); peroxisome biogenesis disorder 11A (1); peroxisome biogenesis disorder 12A (2); peroxisome biogenesis disorder 13A (2)
